ammonium transmembrane transport
Mus musculus, Gene Ontology annotations

The process in which ammonium is transported across a membrane. Ammonium is the cation NH4+.

Identifier: GO:0072488
Synonyms: ammonium membrane transport
Parent terms: is a transmembrane transport; is a nitrogen compound transport
Child terms with annotated genes: ammonium import across plasma membrane (1)
Aspect: biological process
Evidence codes: IBA biological aspect of ancestor; IDA direct assay; IEA electronic annotation; IMP mutant phenotype; ISO sequence orthology; ISS sequence or structural similarity

Genes annotated directly (10):
- Aqp8 (aquaporin 8): involved in, ISO
- Aqp1 (aquaporin 1): involved in, ISS; IEA; ISO
- Slc12a2 (solute carrier family 12, member 2): involved in, ISO
- Rhag (Rh associated glycoprotein): acts upstream of or within, IMP PMID:19807729 | involved in, IEA; ISS; IBA; ISO
- Aqp6 (aquaporin 6): involved in, IEA
- Rhbg (Rh family B glycoprotein): involved in, IDA PMID:16077082; IDA PMID:16131648; IDA PMID:16580864; IEA; 2 more
- Rhd (Rh blood group, D antigen): acts upstream of or within, IMP PMID:19807729 | involved in, IEA; IBA
- Hcn2 (hyperpolarization-activated, cyclic nucleotide-gated K+ 2): involved in, ISS; ISO; IEA
- Rhcg (Rh family C glycoprotein): involved in, IDA PMID:15798090; IDA PMID:16131648; IDA PMID:16580864; IDA PMID:19020613; 3 more
- Slc12a5 (solute carrier family 12, member 5): involved in, ISO; IEA
